Organism: Mus musculus
Source: miEAA, miRPathDB GO Cellular component mature

microRNAs (4):
- mmu-miR-1946b
- mmu-miR-3080-3p
- mmu-miR-3092-3p
- mmu-miR-532-5p

microRNA set: cytoplasmic ribonucleoprotein granule
